Gene set: SCH
Species: Homo sapiens
Database: Harmonizome dataset COSMIC Cell Line Gene CNV Profiles
Set type: cell line
Association: gene-cell line associations by copy number variation of gene across cell lines
Measurement: copy number variation by microarray

High copy number (430):
PDCD6IP, STT3B, MIR4792, POLR1HASP, UBP1, UBE2E1, PPP1R11, MIR548AC, CLASP2, THRB, HCG9, TMPPE, NKIRAS1, CMTM8, WDR76, UBE2E2, OSBPL10-AS1, FBXL2, HLA-A, THRB-AS1, RNF39, GPD1L, SLC4A7, PIN4P1, SUSD5,
RPL15, LINC00691, NR1D2, POLR1H, CMTM7, CRTAP, TMEM141, TRIM26, BAG6, LOC100128593, CYP21A1P, MIR1236, PSME3, AOC3, HSPA1L, LCN10, UBD, HSPA1B, CLIC1, COA3, ZBTB12, MPIG6B, WHR1, TNXB, RAMP2-AS1,
LCN6, MAS1L, SNHG7, APOM, HSPA1A, LST1, OR2H2, C4B_2, SNORD52, CSNK2B, NEU1, RAMP2, EZH1, MAP2K1, SKIC2, IFITM4P, SLC44A4, GPANK1, TIPIN, TRIM40, LY6G6F, VARS1, G6PC1, LCN15, NELFE,
ABHD16A, OR2H1, SNORD18A, SNORD18C, SNORD18B, EGFL7, LY6G5C, LY6G5B, AGPAT2, SCARNA14, TRIM15, TRIM10, ZFP57, SNORA17A, DIS3L, LSM2, DDAH2, C4A, ZWILCH, DIPK1B, AIF1, SNAPC5, BECN1, EHMT2, HLA-F,
MIR4646, LTB, HLA-G, HLA-L, LY6G6D, LINC00671, MOG, LOC554223, CNTD1, SNORD16, HLA-F-AS1, SNORA38, MIR126, NCR3, TRIM31, HCG4, C2, CYP21A2, AOC2, VWA7, LCN8, SNORD48, LY6G6C, WNK4, MEGF11,
SNHG32, C6orf47, VPS25, PRRC2A, MSH5-SAPCD1, ATF6B, LY6G6E, RPL4, CFB, GABBR1, HCG17, HCG18, TRIM39, RFTN1, DPH3, TRIM39-RPP21, OXER1, HAAO, DAZL, RPP21, GALNT15, OXNAD1, B3GNT8, GRIK5, ATP1A3,
CYP2A13, DMRTC2, LOC100505622, ARHGEF1, DMAC2, TGFB1, CEACAM6, CEACAM7, CEACAM4, CEACAM5, LYPD4, CEACAM3, HNRNPUL1, CEACAM21, B9D2, SNORA17B, ZFP36L2, ZNF574, LGSN, THADA, CYP2S1, POU2F2, CD79A, BCKDHA, CCDC97,
EXOSC5, TMEM91, CYP2F1, AXL, RABAC1, MIR4323, RPS19, CRELD2, LOC90834, CYP2B6, BRD1, ALG12, CILK1, GSTA1, GSTA4, CYP2G1P, FBXO9, GCM1, GSTA3, GSTA2, GSTA7P, GSTA5, ZBED4, COQ8B, PIBF1,
MIA, CYP2A7, FLOT2, LOC730101, FAM222B, ACTMAP, TRAM2-AS1, MIR451B, TRAM2, KLF5, MIA-RAB4B, DHRS13, RAB4B-EGLN2, TECPR2, EGLN2, MIR451A, MIR4732, SNRPA, RAB4B, MIR4309, NUMBL, MIR144, ANKRD9, TMEM14A, ITPKC,
ERAL1, RCOR1, PTP4A1, EFHC1, PHF12, LTBP4, SHKBP1, FBXL14, SPTBN4, LINC00942, WNT5B, MIR3649, BLVRB, ADIPOR2, C19orf47, MIR641, CACNA2D4, HIPK4, PLD3, SERTAD1, SERTAD3, LRTM2, PRX, AKT2, TTC9B,
IFNL1, LRFN1, CCNP, MAP3K10, ZNF780B, ZNF780A, GMFG, RPS16, SELENOV, PLEKHG2, EID2, PAF1, FCGBP, MED29, PSMC4, DYRK1B, LGALS13, MIR4530, MIR4503, TIMM50, ZNF546, SAMD4B, FBL, ZFP36, SUPT5H,
LEUTX, DLL3, EID2B, LGALS17A, LGALS16, LGALS14, LOC100129935, CLC, SLC2A2, TNIK, MIPOL1, POP4, PLEKHF1, MIR569, SLC25A21-AS1, C19orf12, LOC284395, VSTM2B, SLC25A21, URI1, CCNE1, LOC100506688, SLC12A7, PDCD6, CCDC127,
MIR4635, SDHA, CLPTM1L, MIR4457, EXOC3-AS1, NKD2, IRX4, AHRR, EXOC3, MRPL36, CEP72, TRIP13, SLC9A3-OT1, SLC9A3, SLC6A19, NDUFS6, MIR4456, TPPP, LOC100996325, MIR4277, LPCAT1, SLC6A18, SLC6A3, SDHAP3, TERT,
LOC728613, ZDHHC11, HCG4B, HLA-J, TGFBR2, RBMS3, TRIM69, B2M, LINC00693, PATL2, GADL1, SPG11, ZCWPW2, TOP2B, HLA-H, BLOC1S6, GOLM2, MIR147B, CMC1, CNOT10, EOMES, CCR4, RARB, OXSM, CTDSPL2,
NGLY1, COXFA4L3, DUOX1, TERB2, ZNF860, DUOX2, MIR4442, SQOR, TRIM71, DUOXA2, SEMA6D, NEK10, LRRC3B, EIF3J-DT, EIF3J, GATM, AFG2B, SORD, OSBPL10, SLC30A4, SHF, SLC28A2, DUOXA1, CMTM6, FRMD5,
HMGN2P46, DYNC1LI1, AZI2, GLB1, LINC00692, CAMTA1, UTS2, VAMP3, PER3, AJM1, MAMDC4, MIR4479, PHPT1, UBE2U, SNORD32B, MIR4292, VENTXP7, RABL6, EDF1, TNFRSF9, PARK7, ERRFI1, MIR3714, SATB1, KAT2B,
LOC339862, PLCL2, ZNF385D, TRAF2, SGO1, KCNH8, PP2D1, EFHB, RAB5A, SGO1-AS1, MTA3, MIR4791, TBC1D5, ZNF526, GSK3A, DEDD2, ERF, IRF2BP2, LINC00184, CYP2A6, PHF3, EYS, ERC1, ZNF703, BRD9,
IGHG1, IGHE, IGHD, ADAM6, FAM30A

Low copy number (7):
- MAB21L2 (mab-21 like 2)
- LRBA (LPS responsive beige-like anchor protein)
- NAALADL2-AS3 (NAALADL2 antisense RNA 3)
- LRP1B (LDL receptor related protein 1B)
- PDE4D (phosphodiesterase 4D)
- CCSER1 (coiled-coil serine rich protein 1)
- STS (steroid sulfatase)
